Microtus subterraneus: curated Gene Ontology annotations
Source: UniProt-GOA
Evidence codes: ISS sequence or structural similarity

mitochondrial inner membrane (cellular component, GO:0005743)
- MT-CYB (Cytochrome b): located in, ISS
